Organism: Candida albicans SC5314
Source: Gene Ontology annotations
Aspect: molecular function
Evidence codes: IGI genetic interaction; ISS sequence or structural similarity

Genes annotated directly (1):
- MET15: enables, IGI PMID:10992284; ISS PMID:10992284

GO term: O-acetylhomoserine aminocarboxypropyltransferase activity
Catalysis of the reaction: O-acetyl-L-homoserine + methanethiol = L-methionine + acetate. Also reacts with other thiols and H2S, producing homocysteine or thioethers.
Identifier: GO:0003961
Synonyms: L-methionine anabolism, direct, from O-acetyl-L-homoserine; L-methionine biosynthetic process, direct, from O-acetyl-L-homoserine; L-methionine formation, direct, from O-acetyl-L-homoserine; L-methionine synthesis, direct, from O-acetyl-L-homoserine; methionine biosynthetic process, direct, from O-acetyl-L-homoserine; O-acetylhomoserine (thiol)-lyase activity
Parent terms: is a transferase activity, transferring alkyl or aryl (other than methyl) groups
Child terms with annotated genes: O-acetylhomoserine sulfhydrylase activity (1)
